Organism: Sus scrofa
Source: Gene Ontology annotations
Aspect: molecular function
Evidence codes: IEA electronic annotation

Genes annotated directly (2):
- TAP1 (transporter 1, ATP binding cassette subfamily B member): enables, IEA
- TAP2 (transporter 2, ATP binding cassette subfamily B member): enables, IEA

GO term: ABC-type peptide antigen transporter activity
Catalysis of the reaction: peptide antigen(in) + ATP = peptide antigen(out) + ADP + phosphate.
Identifier: GO:0015433
Synonyms: ATP-dependent peptide antigen transmembrane transporter activity; major histocompatibility peptide transporter activity; peptide antigen-transporting ATPase activity
Parent terms: is a ABC-type peptide transporter activity
